Organism: Homo sapiens
Source: ChEA3 tissue library, muscle
Content: genes co-expressed with the factor in samples of this tissue

Co-expressed genes (300):
PPP1R15B PELI1 BRWD3 SERPINB9 KIF5C TLE3 TUBB2B ZBTB34 CSRNP1 UNC5A MCHR1 PRRC2C NUP153 NOTCH1 KIF21B RYBP PLPPR5 RESF1 ATXN1L LYN CHSY1 SALL4 NFKBIZ KDM6B TTLL4
TCF20 BARX1 HTR1E LINGO2 EFNA2 PTBP3 NET1 TRA2B ATF3 CYP26A1 CHD1 KDM5B ARL5B APAF1 MAP3K1 ZBED4 N4BP2 FNBP1L ADNP2 LRFN5 FUBP1 RP11-56B16.2 DSC2 RLF RCOR1
ZSWIM6 TIAM1 PLEKHA8 UBXN7 MAML3 KLF6 HIC2 MERTK DDX3X SULT1C4 DSG2 SINHCAF TENT4A ZNF318 FZD10 HNRNPH1 NUP58 HOXD12 PABPC4L PKN2 GLI3 CELSR3 CBX2 TLX1 BAZ1A
LTB ISM2 FOXA3 KCNQ2 CXCR4 PRAC1 ETS1 MEX3C MAML1 AFF4 CCNJ GNA13 PPP4R3A SLC39A2 KDR KAT6A SP6 SULT4A1 RGS2 IGF2BP1 SIN3A FNDC3A CDK12 TP53BP2 FOXP4
AGPAT4 MCL1 CBL YTHDC1 CHD8 MED1 ADNP ARHGEF3 SEPTIN6 BOD1L1 SPRY4 GALNT8 CNTRL IVNS1ABP POLR3D NUAK2 SEC24A GNG2 SFPQ NFYA SMARCC1 CCNT2 UNC5C CD69 TCERG1
JMJD1C ZNF609 ALX1 SOCS2 LIN28A YOD1 F2RL1 WAC ZBTB10 RBM25 PARP8 ZBTB5 MDFI FMNL3 NFXL1 ATP7B KDM3A KDM2B JARID2 SKIL ZNF697 TET3 SLC2A1 EFNA3 GFRA3
ARRDC3 ARID4B AFDN AHCTF1 TRIM71 CEMIP2 CTDSPL2 HNRNPA1 SLC2A3 PRAC2 CHD7 DDX21 S1PR3 EPO SP3 PUM1 LIN28B AFAP1L2 TRRAP GAD1 ADAMTS20 HOXB8 COL26A1 NUDT10 CRY1
CHD2 MEST NOL4L SART3 TOP3A VANGL2 MFHAS1 KLHL15 BAZ2A MSH6 KLF3 SORL1 IGF1R SETD5 FAM117B E2F5 RPS6KA1 KMT2A FGFR2 RSF1 SMCHD1 PAN3 ESPN SIRT1 BHLHE23
ELFN1 HIVEP1 SPIN4 EVX2 BAZ1B OGA PRMT2IP KIF26A SRSF3 NSD3 PTPRE ZNF286A CRHBP GNAI1 RNF152 DCP2 PARD6G ZNF263 MEX3A COL27A1 TET1 HUNK H3-3B CCNT1 NFATC2
USP42 PIGA SRSF4 DIO3 IPMK MYC BRPF1 PHF21B MTF2 LRRC4C CSNK2A2 ARID3A FREM1 RBMS1 FLT1 IGLON5 TSHZ1 APBA2 INPP5F ZIC3 SALL3 GULP1 EVX1 ENTREP2 AC009014.3
HSP90AB1 KLF11 LEF1 ZNF516 KHNYN NUFIP2 STK35 ZBTB21 CNOT1 SERINC5 BRD2 FAM163B RNMT ATP6V1C2 RCOR2 SDE2 STX3 RBM12 NOLC1 NUP50 CHRNA3 TNC PLSCR2 HOXD11 TSC22D2
SCAF4 HILPDA EP300 PCDH17 MSANTD3-TMEFF1 KHDRBS1 HMX1 GDAP1L1 DEF6 IL2RB KCNG3 ZEB2 ZFP36L1 VGLL4 PCP4 KMT2E ZNF317 RP11-631M6.3 PJA2 EZH2 RHOB NTRK2 SON FIGNL2 LIMD2

Transcription factor: ETV3 (ETS variant transcription factor 3)
